Gene list: Recycling of eIF2:GDP
Species: Homo sapiens
Database: Harmonizome dataset Reactome Pathways 2024
Link: https://reactome.org/PathwayBrowser/#/R-HSA-72731
Set type: pathway
Association: protein-pathway associations from curated pathways
Measurement: association by literature curation

Genes (8):
- EIF2S1 (eukaryotic translation initiation factor 2 subunit alpha)
- EIF2B2 (eukaryotic translation initiation factor 2B subunit beta)
- EIF2S3 (eukaryotic translation initiation factor 2 subunit gamma)
- EIF2S2 (eukaryotic translation initiation factor 2 subunit beta)
- EIF2B3 (eukaryotic translation initiation factor 2B subunit gamma)
- EIF2B1 (eukaryotic translation initiation factor 2B subunit alpha)
- EIF2B5 (eukaryotic translation initiation factor 2B subunit epsilon)
- EIF2B4 (eukaryotic translation initiation factor 2B subunit delta)
